LOC284801
Homo sapiens, miEAA, NPInter precursor

microRNAs (4):
- hsa-mir-30c-1
- hsa-mir-421
- hsa-mir-448
- hsa-mir-6807
